Transcription factor: Irf1 (interferon regulatory factor 1) (part 2 of 3)
Species: Mus musculus
Database: TFLink, small- and large-scale evidence

Targets, continued:
Gm37240, Gm37389, Gm42674, Gm42688, Gm42791, Gm42878, Gm42957, Gm43302, Gm43552, Gm44503, Gm4841, Gm49342, Gm5111, Gm5113, Gm5150, Gm527, Gm5431, Gm5444, Gm5447, Gm5464, Gm5475, Gm5617, Gm6020, Gm6034, Gm6658,
Gm6899, Gm7008, Gm8113, Gm8369, Gm9776, Gm9903, Gm9925, Gm9949, Gm9958, Gm9961, Gm9978, Gmcl1, Gmds, Gmeb1, Gmeb2, Gmfb, Gmfg, Gmnn, Gmppa, Gmppb, Gmpr2, Gmps, Gna12, Gna13, Gna15,
Gnai2, Gnai3, Gnaq, Gnas, Gnb1, Gnb2, Gnb4, Gne, Gng11, Gng2, Gng3, Gng5, Gngt2, Gnl1, Gnl2, Gnl3, Gnpat, Gns, Golga3, Golga5, Golgb1, Golim4, Golph3l, Golt1b, Gon7,
Gopc, Gorab, Gorasp1, Gorasp2, Gosr1, Gosr2, Got1, Got2, Gpa33, Gpalpp1, Gpank1, Gpat3, Gpat4, Gpatch1, Gpatch11, Gpatch2, Gpatch2l, Gpatch3, Gpatch4, Gpatch8, Gpbp1, Gpbp1l1, Gpc5, Gpcpd1, Gpd1l,
Gpd2, Gphb5, Gphn, Gphr, Gpi1, Gpn1, Gpn3, Gpnmb, Gpr107, Gpr108, Gpr132, Gpr135, Gpr137, Gpr137c, Gpr141, Gpr146, Gpr153, Gpr155, Gpr160, Gpr174, Gpr176, Gpr18, Gpr180, Gpr19, Gpr31,
Gpr33, Gpr34, Gpr35, Gpr55, Gpr65, Gpr68, Gpr84, Gpr85, Gprasp1, Gprasp3, Gprc5a, Gprc5c, Gps2, Gpx1, Gpx3, Gpx4, Gramd1a, Gramd1b, Gramd2a, Gramd4, Grap, Grb2, Grcc10, Greb1, Grep1,
Grhl1, Grhl2, Grhpr, Gripap1, Grk3, Grk4, Grk5, Grk6, Grm1, Grn, Grpel1, Grpel2, Gsap, Gsc, Gsdmd, Gse1, Gsk3a, Gsk3b, Gspt1, Gsr, Gss, Gstcd, Gstm1, Gstm5, Gsto2,
Gstt1, Gstt3, Gstz1, Gsx1, Gtf2a1, Gtf2a2, Gtf2b, Gtf2e1, Gtf2e2, Gtf2f2, Gtf2h1, Gtf2h2, Gtf2h3, Gtf2h4, Gtf2h5, Gtf2i, Gtf2ird1, Gtf2ird2, Gtf3c1, Gtf3c2, Gtf3c3, Gtf3c4, Gtf3c5, Gtf3c6, Gtpbp2,
Gtpbp3, Gtpbp4, Gtpbp6, Gtpbp8, Gtse1, Gucd1, Gucy2e, Guf1, Gusb, Gxylt1, Gyg1, Gypa, Gypc, Gys1, Gzf1, Gzma, H13, H1f1, H1f2, H1f8, H2-DMa, H2-DMb2, H2-K1, H2-Ob, H2-Q4,
H2-Q6, H2-Q7, H2-T10, H2-T22, H2-T23, H2-T24, H2-T5, H2ac11, H2ac13, H2ac18, H2ac21, H2ac22, H2ac23, H2ac25, H2ac4, H2ac6, H2ac7, H2ac8, H2aj, H2az1, H2bc12, H2bc14, H2bc18, H2bc21, H2bc22,
H2bc27, H2bc3, H2bc4, H2bc7, H2bc9, H3-3a, H3c1, H3c2, H4c1, H4c14, Haao, Hacd2, Hacd3, Hacd4, Hace1, Hacl2, Hadha, Hagh, Hal, Hamp, Hap1, Harbi1, Hars1, Hars2, Has2,
Haspin, Hat1, Haus1, Haus2, Haus3, Haus4, Haus5, Haus6, Haus8, Havcr2, Hax1, Hbp1, Hbs1l, Hcar2, Hcfc1, Hcfc1r1, Hcls1, Hdac1, Hdac4, Hdac5, Hdac7, Hdac8, Hdac9, Hdc, Hddc2,
Hddc3, Hdgf, Hdgfl2, Hdhd2, Hdhd3, Hdlbp, Heatr1, Heatr3, Heatr5a, Heatr6, Heatr9, Hectd1, Hectd2, Heg1, Helb, Hells, Helq, Helz2, Hemgn, Hemk1, Hepacam2, Herc1, Herc3, Herc4, Herc6,
Herpud1, Hes1, Hexa, Hexd, Hexim1, Hexim2, Hfe, Hgf, Hgfac, Hgh1, Hgsnat, Hhex, Hibadh, Hibch, Hic1, Hic2, Hif1a, Hif1an, Higd1a, Higd2a, Hilpda, Hinfp, Hint1, Hint2, Hint3,
Hip1, Hipk2, Hipk3, Hirip3, Hist1h2ap, Hivep1, Hivep2, Hivep3, Hjurp, Hk1, Hk2, Hk3, Hltf, Hlx, Hmbox1, Hmcn2, Hmg20a, Hmg20b, Hmga1, Hmgb1, Hmgb2, Hmgcl, Hmgcr, Hmgcs1, Hmgn1,
Hmgn2, Hmgn3, Hmgn5, Hmgxb3, Hmgxb4, Hmmr, Hmox1, Hmox2, Hnrnpa0, Hnrnpa2b1, Hnrnpa3, Hnrnpab, Hnrnpc, Hnrnpd, Hnrnpdl, Hnrnpf, Hnrnph1, Hnrnph2, Hnrnph3, Hnrnpk, Hnrnpl, Hnrnpll, Hnrnpm, Hnrnpr, Hnrnpu,
Hnrnpul1, Hnrnpul2, Hoga1, Homer1, Hook1, Hook2, Hook3, Hoxa1, Hoxa10, Hoxa11, Hoxa3, Hoxa9, Hoxd13, Hp, Hp1bp3, Hpcal1, Hpf1, Hpgds, Hps3, Hps5, Hps6, Hpse, Hr, Hras, Hrh1,
Hrh3, Hs2st1, Hs3st3b1, Hscb, Hsd11b1, Hsd17b10, Hsd17b11, Hsd17b12, Hsd17b14, Hsd17b7, Hsd3b7, Hsdl2, Hsf1, Hsh2d, Hsp90aa1, Hsp90ab1, Hsp90b1, Hspa13, Hspa14, Hspa1b, Hspa4, Hspa4l, Hspa5, Hspa8, Hspa9,
Hspb6, Hspb9, Hspbap1, Hspbp1, Hspd1, Hspe1, Hspg2, Hsph1, Htr3a, Htr7, Htra1, Htra2, Htra4, Hus1, Hyal2, Hyal3, Hycc1, Hycc2, Hyi, Hyls1, Hyou1, Iah1, Iars1, Iba57, Ibtk,
Ica1, Icam1, Icam4, Icam5, Ice1, Ice2, Icosl, Id1, Id2, Id3, Ide, Idh1, Idh2, Idi1, Ido1, Ido2, Ids, Idua, Ier2, Ier3ip1, Ier5, Iffo2, Ifi203, Ifi204, Ifi205,
Ifi206, Ifi207, Ifi208, Ifi209, Ifi211, Ifi213, Ifi214, Ifi27, Ifi27l2a, Ifi35, Ifi44, Ifi47, Ifih1, Ifit1, Ifit1bl1, Ifit1bl2, Ifit2, Ifit3, Ifit3b, Ifitm10, Ifitm3, Ifitm6, Ifitm7, Ifna1, Ifna11,
Ifna13, Ifna14, Ifna2, Ifna4, Ifna9, Ifnar1, Ifnar2, Ifnb1, Ifng, Ifngr1, Ifngr2, Ifnl2, Ifnlr1, Ifrd1, Ifrd2, Ift122, Ift140, Ift172, Ift20, Ift27, Ift38, Ift46, Ift52, Ift56, Ift57,
Ift70a1, Ift70b, Ift80, Ift81, Iftap, Igbp1, Igf1, Igf1r, Igf2bp3, Igf2r, Igfbp4, Ighmbp2, Ighv5-12, Ighv5-15, Ighv5-2, Igkc, Igkv2-112, Igsf11, Igsf6, Igsf8, Igsf9, Igsf9b, Igtp, Iigp1, Iigp1c,
Ik, Ikbip, Ikbkb, Ikbke, Ikbkg, Ikzf2, Ikzf3, Ikzf4, Ikzf5, Il10rb, Il12a, Il12b, Il12rb1, Il12rb2, Il13ra1, Il15, Il15ra, Il16, Il17f, Il17rc, Il17rd, Il18bp, Il18rap, Il19, Il1a,
Il1b, Il1r1, Il1r2, Il1rap, Il1rl2, Il1rn, Il2, Il20rb, Il21r, Il23a, Il23r, Il24, Il27, Il2ra, Il2rg, Il33, Il36a, Il3ra, Il4, Il4i1, Il4ra, Il6, Il6ra, Il6st, Il7,
Il7r, Ilf2, Ilf3, Ilk, Ilkap, Ilrun, Immp1l, Immt, Imp4, Impa1, Impact, Impdh1, Inafm1, Inafm2, Inava, Incenp, Ing2, Ing3, Ing5, Inhbb, Inhca, Inip, Inka1, Ino80, Ino80b,
Ino80d, Ino80e, Inpp1, Inpp4a, Inpp4b, Inpp5a, Inpp5b, Inpp5d, Inpp5f, Inpp5k, Inppl1, Insig1, Insr, Ints1, Ints10, Ints12, Ints13, Ints14, Ints2, Ints3, Ints4, Ints5, Ints6, Ints6l, Ints7,
Ints8, Ints9, Intu, Invs, Ip6k1, Ipcef1, Ipo11, Ipo13, Ipo4, Ipo5, Ipo7, Ipo8, Ipp, Ippk, Iqank1, Iqcb1, Iqcg, Iqch, Iqgap2, Iqgap3, Iqsec1, Irag2, Irak2, Irak3, Irf1,
Irf2, Irf2bp1, Irf2bp2, Irf2bpl, Irf3, Irf4, Irf5, Irf7, Irf8, Irf9, Irgm1, Irgm2, Irgq, Irs2, Irx2, Isca1, Isca2, Iscu, Isg15, Isg20, Isg20l2, Isl2, Isoc1, Isoc2b, Ist1,
Isy1, Isyna1, Itfg1, Itga1, Itga2b, Itga3, Itga4, Itga5, Itga6, Itgal, Itgam, Itgav, Itgax, Itgb1, Itgb1bp1, Itgb1bp2, Itgb3bp, Itgb5, Itgb7, Itgb8, Itih1, Itk, Itm2b, Itpka, Itpkb,
Itpkc, Itpr1, Itpr3, Itprid2, Itprip, Itpripl1, Itpripl2, Itsn1, Itsn2, Ivd, Ivns1abp, Iws1, Jade1, Jade2, Jag1, Jak1, Jak2, Jak3, Jaml, Jarid2, Jdp2, Jkamp, Jmjd1c, Jmjd4, Jmjd6,
Jmjd8, Josd1, Josd2, Jph3, Jrk, Jrkl, Jtb, Jun, Junb, Kansl1, Kansl2, Kansl3, Kantr, Kars1, Kat2b, Kat5, Kat6a, Kat6b, Kat7, Kat8, Katna1, Katnal1, Katnip, Kazald1, Kbtbd11,
Kbtbd12, Kbtbd2, Kbtbd3, Kbtbd4, Kbtbd6, Kbtbd7, Kcmf1, Kcna7, Kcnab1, Kcnab2, Kcnb1, Kcng3, Kcnh3, Kcnip3, Kcnj16, Kcnk12, Kcnk13, Kcnk6, Kcnn4, Kcnq3, Kcnq5, Kctd1, Kctd10, Kctd12, Kctd13,
Kctd17, Kctd18, Kctd2, Kctd21, Kctd5, Kctd7, Kctd9, Kdelr1, Kdm1a, Kdm1b, Kdm3a, Kdm4a, Kdm4b, Kdm4d, Kdm5a, Kdm5b, Kdm5c, Kdm6a, Kdm6b, Kdm7a, Kdm8, Kdr, Kdsr, Keap1, Khdc4,
Khdrbs1, Khk, Khnyn, Kiaa0100, Kiaa0895, Kif11, Kif12, Kif13a, Kif15, Kif17, Kif18b, Kif19a, Kif1a, Kif1b, Kif20a, Kif20b, Kif21b, Kif22, Kif24, Kif26b, Kif2a, Kif2c, Kif3a, Kif3b, Kif3c,
Kif4, Kif5b, Kif5c, Kif9, Kifbp, Kifc1, Kifc2, Kifc5b, Kin, Kiss1r, Kitl, Kiz, Klc3, Klc4, Klf10, Klf13, Klf16, Klf3, Klf4, Klf7, Klf9, Klhdc10, Klhdc2, Klhdc4, Klhdc8b,
Klhdc9, Klhl11, Klhl12, Klhl15, Klhl17, Klhl18, Klhl20, Klhl21, Klhl22, Klhl24, Klhl25, Klhl28, Klhl3, Klhl35, Klhl38, Klhl6, Klhl7, Klk1b11, Klk1b16, Klra17, Klra2, Klrb1a, Klrb1b, Klrb1c, Klre1,
Klrk1, Kmo, Kmt2a, Kmt2b, Kmt2d, Kmt2e, Kmt5a, Kmt5b, Kmt5c, Knl1, Knstrn, Kntc1, Kpna1, Kpna2, Kpna3, Kpna4, Kpna6, Kpna7, Kpnb1, Kptn, Krabd3, Kras, Krcc1, Kremen1, Kri1,
Krit1, Krr1, Krt79, Krtcap2, Ksr1, Kti12, Ktn1, Kxd1, Ky, Kyat3, Kynu, L2hgdh, L3hypdh, L3mbtl2, L3mbtl3, Lacc1, Lactb2, Lad1, Lair1, Lama3, Lamb1, Lamp1, Lamp2, Lamtor2, Lamtor3,
Lamtor4, Lamtor5, Lancl2, Lap3, Large1, Large2, Larp1, Larp4, Larp4b, Larp7, Lars1, Lars2, Lasp1, Lat2, Lats1, Lats2, Lbh, Lbhd1, Lbr, Lca5, Lck, Lclat1, Lcmt1, Lcmt2, Lcn2,
Lcor, Lcorl, Lcp1, Lcp2, Ldaf1, Ldah, Ldha, Ldhb, Ldlr, Leap2, Lef1, Lekr1, Lemd2, Lemd3, Leng1, Leng8, Leng9, Leprot, Letm1, Letm2, Letmd1, Lfng, Lgals2, Lgals3bp, Lgals7,
Lgals8, Lgals9, Lgalsl, Lgi4, Lgr4, Lhpp, Lhx2, Lhx8, Lias, Lif, Lifr, Lig1, Lig4, Lilra5, Lilrb4a, Lilrb4b, Lima1, Limd1, Limk2, Lims1, Lin37, Lin52, Lin54, Lin7b, Lin7c,
Lin9, Lins1, Lipe, Lipg, Liph, Lipn, Litaf, Lix1, Llgl1, Llgl2, Lman2, Lman2l, Lmbr1, Lmbr1l, Lmbrd1, Lmbrd2, Lmf1, Lmf2, Lmln, Lmna, Lmnb1, Lmnb2, Lmo2, Lmo4, Lmo7,
Lnpep, Lnpk, Lnx2, Lonp1, Lonp2, Lonrf1, Lonrf3, Lpar6, Lpcat2, Lpcat3, Lpcat4, Lpgat1, Lpin2, Lpl, Lpp, Lpxn, Lratd2, Lrba, Lrch1, Lrch3, Lrch4, Lrfn4, Lrif1, Lrig1, Lrig2,
Lrmda, Lrp1, Lrp10, Lrp11, Lrp12, Lrp4, Lrp6, Lrp8, Lrpap1, Lrpprc, Lrr1, Lrrc1, Lrrc14, Lrrc24, Lrrc25, Lrrc27, Lrrc28, Lrrc40, Lrrc41, Lrrc45, Lrrc46, Lrrc51, Lrrc56, Lrrc57, Lrrc59,
Lrrc61, Lrrc63, Lrrc66, Lrrc74b, Lrrc75a, Lrrc8a, Lrrc8b, Lrrc8c, Lrrc8d, Lrrfip1, Lrrfip2, Lrriq3, Lrrk1, Lrrk2, Lrsam1, Lrwd1, Lsg1, Lsm1, Lsm12, Lsm14a, Lsm14b, Lsm2, Lsm3, Lsm4, Lsm5,
Lsm6, Lsm7, Lsm8, Lsmem1, Lsp1, Lsr, Lta4h, Ltb4r1, Ltbp1, Ltbp2, Ltc4s, LTO1, Luc7l, Luc7l2, Luc7l3, Lurap1, Luzp1, Ly6a, Ly6e, Ly6g6d, Ly6i, Ly86, Ly9, Ly96, Lyar,
Lyl1, Lypla2, Lyrm1, Lyrm2, Lyrm4, Lyrm7, Lysmd1, Lysmd3, Lyst, Lyz2, Lyzl4, Lzic, Lztfl1, Lzts2, M6pr, Mab21l3, Macf1, Macir, Maco1, Macrod2, Macroh2a1, Mad1l1, Mad2l1, Mad2l1bp, Mad2l2,
Madd, Maf, Maf1, Mafa, Mafb, Maff, Mafg, Mageb3, Magi2, Magoh, Magohb, Magt1, Maip1, Malsu1, Malt1, Maml1, Maml3, Man1a, Man1a2, Man1b1, Man1c1, Man2a1, Man2b1, Man2b2, Man2c1,
Manbal, Manea, Manf, Map1lc3b, Map1s, Map2, Map2k3, Map2k4, Map2k5, Map2k7, Map3k1, Map3k10, Map3k11, Map3k12, Map3k14, Map3k3, Map3k4, Map3k5, Map3k7, Map3k8, Map3k9, Map4, Map4k1, Map4k2, Map4k4,
Map4k5, Map6d1, Map7d1, Mapda, Mapk1, Mapk14, Mapk1ip1l, Mapk4, Mapk6, Mapk7, Mapk8ip3, Mapk9, Mapkapk2, Mapkapk3, Mapkapk5, Mapkbp1, Mapre2, Mapt, Marchf1, Marchf2, Marchf6, Marchf7, Marchf8, Marco, Marf1,
Mark2, Mars1, Marveld1, Marveld2, Maskbp3, Masp1, Mast1, Mast2, Mast3, Mast4, Mastl, Mat1a, Mat2a, Mat2b, Matcap1, Matk, Matr3, Max, Mbd2, Mbd3, Mbd4, Mbd5, Mbd6, Mblac1, Mblac2,
Mbnl1, Mbnl3, Mboat1, Mboat7, Mbtd1, Mbtps2, Mcc, Mccc1, Mcee, Mcemp1, Mcf2, Mcf2l, Mcfd2, Mcl1, Mcm10, Mcm3, Mcm3ap, Mcm4, Mcm7, Mcm8, Mcoln1, Mcoln2, Mcrs1, Mctp1, Mctp2,
Mcts1, Mcur1, Mdc1, Mdfic, Mdh1, Mdh1b, Mdh2, Mdk, Mdm2, Mdm4, Mdn1, Mdp1, Me2, Me3, Med1, Med13, Med13l, Med14, Med16, Med18, Med22, Med24, Med25, Med26, Med27,
Med28, Med31, Med4, Med6, Med7, Med8, Mef2a, Mef2c, Mef2d, Megf8, Megf9, Meig1, Meis1, Meis2, Meis3, Men1, Mepce, Mertk, Mesd, Metap1, Metap1d, Metap2, Metrnl, Mettl1, Mettl13,
Mettl14, Mettl15, Mettl17, Mettl18, Mettl2, Mettl21a, Mettl23, Mettl25, Mettl25b, Mettl26, Mettl27, Mettl28, Mettl3, Mettl4, Mettl5, Mettl6, Mettl8, Mettl9, Mex3a, Mex3b, Mex3c, Mff, Mfhas1, Mfn1, Mfn2,
Mfsd1, Mfsd11, Mfsd12, Mfsd2a, Mfsd6, Mfsd6l, Mfsd8, Mgam, Mgat1, Mgat2, Mgat4a, Mgat4b, Mgat5, Mgl2, Mgme1, Mgmt, Mgrn1, Mgst1, Mgst3, Mia2, Mia3, Mib1, Mib2, Mical1, Mical2,
Micall1, Micall2, Micos10, Micos13, Micu1, Micu2, Micu3, Mid1, Mideas, Midn, Mief2, Mier1, Mier3, Mif4gd, Miga2, Mill2, Milr1, Mims1, Mindy1, Mindy2, Mindy3, Minpp1, Mipep, Mipol1, Mis18a,
Mis18bp1, Misfa, Mitd1, Mitf, Mix23, Mixl1, Mki67, Mkks, Mkln1, Mknk1, Mknk2, Mkrn1, Mkx, Mlec, Mlf2, Mlh1, Mlkl, Mllt10, Mllt11, Mllt3, Mlst8, Mlxip, Mmaa, Mmab, Mmachc,
Mmadhc, Mmd, Mmgt2, Mmp11, Mmp12, Mmp13, Mmp14, Mmp15, Mmp27, Mmp28, Mmp7, Mmp8, Mms19, Mms22l, Mmut, Mnat1, Mnd1, Mndal, Mnmip1, Mnt, Moap1, Mob1a, Mob1b, Mob3b, Mob3c,
Mob4, Mobp, Mocos, Mocs1, Mocs2, Mocs3, Mogat1, Mon1a, Mon1b, Morc2a, Morc3, Morf4l1, Morf4l2, Morn2, Morn3, Mosmo, Mospd2, Mospd3, Mov10, Mpc1, Mpc2, Mpdu1, Mpeg1, Mphosph10, Mphosph8,
Mphosph9, Mpi, Mplkip, Mpnd, Mpp1, Mpp2, Mppe1, Mprip, Mpst, Mpv17l, Mpz, Mpzl1, Mpzl3, Mr1, Mrc1, Mre11a, Mreg, Mrgbp, Mri1, Mrm1, Mrm3, Mrnip, Mroh1, Mroh2a, Mroh8,
Mrpl1, Mrpl10, Mrpl11, Mrpl12, Mrpl13, Mrpl14, Mrpl15, Mrpl16, Mrpl17, Mrpl18, Mrpl19, Mrpl2, Mrpl20, Mrpl21, Mrpl24, Mrpl3, Mrpl30, Mrpl32, Mrpl33, Mrpl34, Mrpl35, Mrpl36, Mrpl39, Mrpl41, Mrpl42,
Mrpl44, Mrpl45, Mrpl46, Mrpl48, Mrpl50, Mrpl51, Mrpl52, Mrpl53, Mrpl54, Mrpl55, Mrpl57, Mrpl58, Mrps10, Mrps11, Mrps12, Mrps14, Mrps16, Mrps17, Mrps18a, Mrps18b, Mrps18c, Mrps2, Mrps21, Mrps22, Mrps25,
Mrps27, Mrps28, Mrps30, Mrps31, Mrps33, Mrps34, Mrps5, Mrps6, Mrps7, Mrps9, Mrtfa, Mrto4, Ms4a14, Ms4a4a, Ms4a4b, Ms4a4c, Ms4a6b, Ms4a6c, Ms4a6d, Ms4a7, Msantd2, Msantd3, Msgn1, Msh2, Msh3,
Msh5, Msh6, Msi2, Msl1, Msl2, Msl3l2, Msmo1, Msn, Msr1, Msrb2, Msto1, Msx3, Mt-Cyb, Mt1, Mt2, Mta2, Mtarc1, Mtarc2, Mtbp, Mtch1, Mtch2, Mtcl1, Mtco1, Mtco2, Mtdh,
Mterf1a, Mterf1b, Mterf2, Mterf3, Mterf4, Mtf2, Mtfr1l, Mtfr2, Mtg1, Mtg2, Mthfd1, Mthfd1l, Mthfd2, Mthfd2l, Mthfr, Mthfsl, Mtif2, Mtif3, Mtln, Mtm1, Mtmr1, Mtmr10, Mtmr11, Mtmr12, Mtmr14,
Mtmr2, Mtmr3, Mtmr4, Mtmr7, Mtmr9, Mtnap1, Mtnd1, Mtnd2, Mtnd3, Mtnd4, Mtnd4l, Mtnd5, Mtnd6, Mto1, Mtor, Mtpap, Mtres1, Mtrex, Mtrf1, Mtrf1l, Mttp, Mtus1, Mtus2, Mtx1, Mtx2,
Muc21, Mus81, Mutyh, Mvd, Mvk, Mvp, Mx1, Mx2, Mxd1, Mxd3, Mybbp1a, Mybl2, Myc, Mycbp2, Mycn, Myd88, Mydgf, Myef2, Myg1, Myh9, Myl12a, Myl12b, Myl4, Myl6, Myl6b,
Mylk2, Mynn, Myo19, Myo1b, Myo1c, Myo1d, Myo1f, Myo1g, Myo3b, Myo5b, Myo7a, Myo9a, Myo9b, Myof, Mypop, Mysm1, Mzf1, N4bp2, N4bp2l1, N4bp2l2, Naa12, Naa15, Naa16, Naa25, Naa30,
Naa35, Naa38, Naa40, Naa50, Naa60, Naaa, Nab1, Nab2, Nabp1, Nabp2, Nacc1, Nadk, Nadk2, Nadsyn1, Nae1, Naglu, Nagpa, Naif1, Naip2, Naip5, Naip6, Nampt, Nanos2, Nans, Nap1l3,
Napa, Napepld, Napg, Naprt, Napsa, Nars1, Nars2, Nasp, Nat10, Nat2, Nat8f1, Nat8l, Nat9, Nav2, Nbas, Nbdy, Nbea, Nbeal2, Nbl1, Nbn, Nbr1, Ncapd2, Ncapg, Ncapg2, Ncaph2,
Ncbp1, Ncbp2, Ncbp2as2, Ncbp3, Ncdn, Nceh1, Ncf1, Ncf2, Ncf4, Nck1, Nck2, Nckap1, Nckap1l, Nckap5l, Ncln, Ncoa1, Ncoa2, Ncoa4, Ncoa7, Ncor2, Ncstn, Ndc1, Nde1, Ndel1, Ndor1,
Ndrg1, Ndrg3, Ndrg4, Ndst2, Ndufa1, Ndufa10, Ndufa11, Ndufa12, Ndufa13, Ndufa2, Ndufa3, Ndufa5, Ndufa8, Ndufa9, Ndufab1, Ndufaf1, Ndufaf2, Ndufaf3, Ndufaf4, Ndufaf5, Ndufaf7, Ndufb11, Ndufb2, Ndufb3, Ndufb5,
Ndufb6, Ndufb8, Ndufb9, Ndufc1, Ndufs1, Ndufs2, Ndufs3, Ndufs4, Ndufs6, Ndufs7, Ndufs8, Ndufv1, Ndufv2, Necap1, Necap2, Nectin2, Nectin3, Nectin4, Nedd4, Nedd4l, Nedd8, Nedd9, Neil1, Nek1, Nek11,
Nek4, Nek6, Nek7, Nek8, Nek9, Nelfa, Nelfb, Nelfcd, Nemf, Nemp1, Nemp2, Net1, Neu3, Neurl2, Neurl3, Neurl4, Nexn, Nf1, Nf2, Nfam1, Nfat5, Nfatc2, Nfatc2ip, Nfatc3, Nfe2l1,
Nfia, Nfib, Nfil3, Nfix, Nfkb1, Nfkb2, Nfkbia, Nfkbib, Nfkbid, Nfkbie, Nfkbil1, Nfkbiz, Nfrkb, Nfs1, Nfu1, Nfx1, Nfxl1, Nfya, Nfyb, Nfyc, Ngdn, Ngrn, Nhej1, Nherf1, Nherf2,
Nhlrc2, Nhlrc3, Nhp2, Nhsl1, Nhsl2, Niban1, Niban2, Nif3l1, Nifk, Nin, Ninj1, Ninj2, Nip7, Nipa2, Nipal3, Nipbl, Nipsnap2, Nipsnap3b, Nkap, Nkapd1, Nkiras1, Nkiras2, Nktr, Nle1, Nlgn2,
Nlk, Nlrc4, Nlrp10, Nlrp1a, Nlrp1b, Nlrp3, Nmbr, Nmd3, Nme1, Nme2, Nme3, Nme6, Nme7, Nme8, Nmi, Nmnat1, Nmnat3, Nmral1, Nmrk1, Nmt1, Nnt, Noc2l, Noc3l, Noc4l, Noct,
Nod1, Nod2, Nol10, Nol11, Nol12, Nol4l, Nol6, Nol7, Nol8, Nol9, Nolc1, Nom1, Nomo1, Nono, Nop10, Nop14, Nop16, Nop2, Nop53, Nop56, Nop58, Nopchap1, Nos1ap, Nos2, Nosip,
Notch1, Nox1, Npas2, Npat, Npc1, Nphp1, Nphp3, Nphp4, Npl, Nploc4, Npm3, Npr1, Nprl2, Nprl3, Nptn, Nptx1, Npvf, Nqo1, Nqo2, Nr1d1, Nr1d2, Nr1h2, Nr1h3, Nr2c1, Nr2c2,
Nr2c2ap, Nr2f2, Nr2f6, Nr3c2, Nr4a1, Nr4a2, Nr4a3, Nr5a1, Nr6a1, Nras, Nrbf2, Nrbp1, Nrdc, Nrde2, Nrep, Nrf1, Nrg1, Nrg2, Nrg4, Nrip1, Nrn1, Nrp1, Nrp2, Nrros, Nsa2,
Nsd3, Nsf, Nsfl1c, Nsg2, Nsl1, Nsmaf, Nsmce1, Nsmce2, Nsmce4a, Nsrp1, Nsun2, Nsun3, Nsun4, Nsun5, Nsun6, Nsun7, Nt5c, Nt5c2, Nt5c3, Nt5dc1, Nt5dc3, Nt5m, Ntan1, Ntaq1, Nthl1,
Ntn1, Ntn4, Ntng2, Nub1, Nubp2, Nubpl, Nucb1, Nucb2, Nucks1, Nucleolin, Nudcd2, Nudt13, Nudt17, Nudt18, Nudt19, Nudt2, Nudt21, Nudt3, Nudt4, Nudt5, Nudt6, Nudt8, Nudt9, Nuf2, Nufip1,
Nufip2, Nuggc, Numa1, Numb, Numbl, Nup107, Nup133, Nup153, Nup155, Nup205, Nup210, Nup210l, Nup214, Nup35, Nup43, Nup50, Nup54, Nup58, Nup85, Nup88, Nup93, Nupr1, Nus1, Nutf2, Nutm1,
Nvl, Nwd1, Nxf1, Nxt2, Oacyl, Oaf, Oard1, Oas1a, Oas1b, Oas1c, Oas1g, Oas2, Oas3, Oasl1, Oasl2, Oaz1, Oaz2, Obi1, Ocel1, Ociad1, Ocln, Odad1, Odad3, Odc1, Odf2l,
Odr4, Oga, Ogdh, Ogfod1, Ogfod2, Ogfod3, Ogfr, Ogfrl1, Ogt, Oip5, Oit3, Olfml2a, Olfml2b, Olr1, Oma1, Opa1, Opa3, Opn1sw, Optn, Or10aa1, Or10g1b, Or10q1, Or11g24, Or1d2, Or2h2,
Or2w1, Or2w6, Or51r1, Or52b3, Or52d1, Or52h7, Or5b105, Or5d47, Or5k8, Or5p55, Or5p76, Or5v1, Or6f1, Or6k2, Or8g2b, Or8h8, Orai2, Orai3, Orc1, Orc2, Orc3, Orc4, Orc5, Orc6, Orm2,
Ormdl1, Ormdl2, Ormdl3, Osbp, Osbpl10, Osbpl1a, Osbpl2, Osbpl7, Osbpl8, Osbpl9, Oscar, Oser1, Osgep, Osgin1, Osm, Osr2, Ostc, Ostm1, Otc, Otp, Otub1, Otud4, Otud5, Otud6b, Otud7b,
Otulin, Otx1, Ovol2, Oxa1l, Oxct1, Oxld1, Oxnad1, Oxr1, Oxsm, Oxsr1, P2rx3, P2rx4, P2rx6, P2rx7, P2ry1, P2ry10, P2ry10b, P2ry12, P2ry13, P2ry14, P2ry6, P3h1, P3h2, P4ha1, P4hb,
Pa2g4, Pabir1, Pabir2, Pabpc1, Pabpc4, Pabpn1, Pacrgl, Pacs2, Pacsin2, Pafah1b1, Pafah1b2, Pafah1b3, Pafah2, Pag1, Pagr1a, Pagr1b, Paics, Paip1, Paip2, Pak1ip1, Pak6, Palb2, Pald1, Pals2, Pam,
Pan2, Pan3, Pank1, Pank2, Panx1, Papola, Papss1, Paqr3, Paqr7, Pard3, Pard3b, Pard6a, Parg, Park7, Parl, Parn, Parp10, Parp11, Parp12, Parp14, Parp16, Parp2, Parp3, Parp4, Parp6,
Parp8, Parp9, Parvb, Parvg, Pask, Pate2, Patj, Patl1, Patz1, Pax6, Paxbp1, Paxip1, Paxx, Pbdc1, Pbld1, Pbld2, Pbrm1, Pbx1, Pbx2, Pbxip1, Pcbp1, Pcbp2, Pcca, Pccb, Pcdh1,
Pcdh15, Pcdh7, Pcdha4, Pcdhb1, Pcdhga6, Pcdhgc4, Pced1a, Pcgf1, Pcgf2, Pcgf5, Pcgf6, Pcid2, Pcif1, Pck2, Pclaf, Pcm1, Pcmt1, Pcmtd1, Pcna, Pcnp, Pcnt, Pcnx2, Pcnx3, Pcolce, Pcp4l1,
Pcx, Pcyox1l, Pcyt1a, Pdap1, Pdcd1, Pdcd10, Pdcd11, Pdcd1lg2, Pdcd2, Pdcd2l, Pdcd4, Pdcd5, Pdcd6, Pdcd6ip, Pdcl3, Pde12, Pde4a, Pde4b, Pde4d, Pde4dip, Pde5a, Pde6d, Pde7a, Pde7b, Pde8a,
Pde8b, Pdf, Pdgfa, Pdgfc, Pdgfra, Pdgfrl, Pdhb, Pdia3, Pdia4, Pdik1l, Pdk1, Pdk2, Pdlim2, Pdlim4, Pdp1, Pdp2, Pdpk1, Pdpr, Pdrg1, Pds5a, Pdss1, Pdss2, Pdxdc1, Pdxk, Pdxp,
Pdzd2, Pdzd7, Pdzd8, Pdzd9, Pdzk1ip1, Pea15a, Peak1, Pecam1, Peds1, Peli1, Peli3, Pelp1, Pemt, Per1, Per2, Per3, Pes1, Pet100, Pex1, Pex10, Pex11b, Pex11g, Pex12, Pex13, Pex14,
Pex16, Pex3, Pex5, Pex7, Pf4, Pfas, Pfdn1, Pfdn4, Pfdn5, Pfdn6, Pfkfb2, Pfkfb3, Pfkfb4, Pfkp, Pfn2, Pgam1, Pgap2, Pgap3, Pgd, Pgghg, Pggt1b, Pgk1, Pgls, Pglyrp2, Pgm2l1,
Pgp, Pgpep1, Pgrmc2, Pgs1, Phactr1, Phactr2, Phactr4, Phb1, Phb2, Phc2, Phc3, Pheta1, Pheta2, Phf10, Phf11, Phf11a, Phf11b, Phf12, Phf13, Phf14, Phf20, Phf21a, Phf21b, Phf23, Phf3,
Phf5a, Phf7, Phf8, Phgdh, Phgr1, Phip, Phka1, Phka2, Phkg2, Phlda1, Phlda3, Phldb1, Phldb2, Phlpp1, Phlpp2, Phospho1, Phospho2, Phrf1, Phtf1, Phtf2, Phxr2, Phyh, Phykpl, Pi16, Pi4k2a,
Pi4k2b, Pi4ka, Pi4kb, Pias1, Pias3, Pias4, Picalm, Pid1, Pidd1, Pierce2, Piezo1, Pigb, Pigc, Pigf, Pigg, Pigk, Pigl, Pigm, Pign, Pigp, Pigq, Pigr, Pigs, Pigt, Pigu,
Pigv, Pigw, Pigyl, Pigz, Pih1d1, Pih1d2, Pik3ap1, Pik3c2a, Pik3c3, Pik3ca, Pik3cb, Pik3cd, Pik3cg, Pik3ip1, Pik3r1, Pik3r2, Pik3r3, Pik3r5, Pik3r6, Pikfyve, Pilra, Pilrb1, Pilrb2, Pim2, Pim3,
Pimreg, Pin1, Pinlyp, Pinx1, Pip4k2a, Pip4k2b, Pip4p1, Pip4p2, Pip5k1a, Pipox, Pisd, Pitpna, Pitpnc1, Pitpnm1, Pitrm1, Pja2, Pjvk, Pkd1, Pkd1l3, Pkd2, Pkdcc, Pkhd1l1, Pkia, Pkib, Pkm,
Pkmyt1, Pkn1, Pkn2, Pkn3, Pknox1, Pkp1, Pkp3, Pkp4, Pla1a, Pla2g12a, Pla2g4a, Pla2g4f, Pla2g6, Pla2g7, Plaa, Plaat3, Plag1, Plagl1, Plagl2, Plat, Plau, Plaur, Plcb1, Plcb2, Plcb3,
Plcd1, Plcg1, Plcxd2, Pld1, Pld2, Pld3, Plec, Plek, Plekha1, Plekha2, Plekha3, Plekha4, Plekha7, Plekha8, Plekhb2, Plekhf1, Plekhf2, Plekhg1, Plekhg2, Plekhg4, Plekhg5, Plekhh3, Plekhm1, Plekhm3, Plekho2,
Plet1, Plgrkt, Plin2, Plin3, Plk1, Plk2, Plk4, Pllp, Plod3, Plpbp, Plpp1, Plpp2, Plpp3, Plpp6, Plrg1, Plscr1, Plscr3, Pltp, Plxna2, Plxna3, Plxnc1, Plxnd1, Pmaip1, Pmf1, Pml,
Pmm2, Pmp22, Pmpcb, Pmvk, Pnisr, Pnkd, Pnkp, Pnma1, Pnn, Pno1, Pnp, Pnp2, Pnpla2, Pnpla3, Pnpla6, Pnpla7, Pnpo, Pnpt1, Pnrc1, Pnrc2, Poc1a, Poc5, Podnl1, Pofut1, Pofut2,
Pofut4, Poglut1, Poglut2, Pogz, Pola1, Pola2, Pold1, Pold2, Pold3, Poldip2, Poldip3, Pole, Pole2, Pole3, Pole4, Polg, Polg2, Poli, Polk, Poll, Polm, Poln, Polq, Polr1a, Polr1b,
Polr1d, Polr1e, Polr1g, Polr1h, Polr1has, Polr2a, Polr2c, Polr2g, Polr2h, Polr2i, Polr2j, Polr2k, Polr2l, Polr2m, Polr3a, Polr3b, Polr3c, Polr3d, Polr3e, Polr3f, Polr3g, Polr3gl, Pom121, Pomgnt1, Pomp,
Pomt1, Pop1, Pop4, Pop5, Por, Pot1a, Pot1b, Pou2f1, Pou2f2, Pou4f1, Ppa2, Ppan, Ppara, Ppargc1b, Ppat, Ppcdc, Ppcs, Ppdpf, Ppfia1, Ppfia3, Ppfia4, Ppfibp1, Ppfibp2, Pphln1, Ppia,
Ppib, Ppid, Ppie, Ppil3, Ppil4, Ppil6, Ppip5k1, Ppip5k2, Ppm1a, Ppm1b, Ppm1d, Ppm1e, Ppm1g, Ppm1h, Ppm1j, Ppm1k, Ppm1l, Ppm1m, Ppme1, Ppox, Ppp1ca, Ppp1cb, Ppp1r10, Ppp1r11, Ppp1r12a,
Ppp1r12b, Ppp1r12c, Ppp1r13b, Ppp1r13l, Ppp1r15a, Ppp1r15b, Ppp1r1b, Ppp1r2, Ppp1r21, Ppp1r37, Ppp1r3d, Ppp1r3e, Ppp1r3f, Ppp1r42, Ppp1r7, Ppp1r8, Ppp1r9b, Ppp2ca, Ppp2cb, Ppp2r1a, Ppp2r1b, Ppp2r2d, Ppp2r3c, Ppp2r3d, Ppp2r5a,
Ppp2r5b, Ppp2r5c, Ppp2r5d, Ppp2r5e, Ppp3ca, Ppp3cc, Ppp3r1, Ppp4c, Ppp4r3a, Ppp4r3b, Ppp6r1, Ppp6r3, Pprc1, Ppt2, Ppwd1, Pqbp1, Pradc1, Prag1, Pram1, Pramel12, Prc1, Prcc, Prcp, Prdm1, Prdm10,
Prdm15, Prdm4, Prdm9, Prdx1, Prdx2, Prdx5, Prdx6, Preb, Prelid2, Prelid3b, Prepl, Prex1, Prg2, Prickle1, Prim2, Primpol, Prkaa1, Prkab1, Prkab2, Prkacb, Prkag1, Prkag2, Prkar1a, Prkar1b, Prkar2a,
Prkar2b, Prkcb, Prkcd, Prkce, Prkch, Prkci, Prkcsh, Prkd2, Prkdc, Prkg2, Prkn, Prkrip1, Prkx, Prl6a1, Prmt5, Prmt6, Prmt7, Procr, Prom1, Prom2, Prorp, Pros1, Proser1, Proser3, Prpf18,
Prpf19, Prpf3, Prpf31, Prpf38a, Prpf38b, Prpf39, Prpf4, Prpf40a, Prpf40b, Prpf4b, Prpf8, Prps1l3, Prpsap1, Prr11, Prr12, Prr13, Prr14, Prr14l, Prr18, Prr3, Prr5l, Prrc1, Prrc2a, Prrc2b, Prrc2c,
Prrg2, Prrg4, Prss12, Prss16, Prss50, Prune1, Prx, Prxl2a, Psap, Psat1, Psd3, Psd4, Psen1, Psen2, Psenen, Psip1, Psma1, Psma2, Psma3, Psma4, Psma5, Psma6, Psma7, Psmb10, Psmb2,
Psmb3, Psmb4, Psmb5, Psmb6, Psmb7, Psmb8, Psmb9, Psmc1, Psmc2, Psmc3, Psmc3ip, Psmc5, Psmc6, Psmd1, Psmd11, Psmd12, Psmd13, Psmd14, Psmd2, Psmd3, Psmd4, Psmd5, Psmd6, Psmd7, Psmd9,
Psme1, Psme2, Psme3, Psme3ip1, Psme4, Psmf1, Psmg1, Psmg2, Psmg3, Psmg4, Pspc1, Psph, Ptafr, Ptbp1, Ptbp2, Ptbp3, Ptcd1, Ptcd2, Ptcd3, Ptch1, Ptdss2, Pten, Pter, Ptger2, Ptger4,
Ptges, Ptges2, Ptges3, Ptges3l, Ptgfrn, Ptgir, Ptgr3, Ptgs1, Ptgs2, Ptk2, Ptk2b, Ptk7, Ptma, Ptms, Ptov1, Ptp4a1, Ptp4a2, Ptpa, Ptpn1, Ptpn12, Ptpn18, Ptpn2, Ptpn21, Ptpn22, Ptpn23,
Ptpn3, Ptpn4, Ptpn5, Ptpn6, Ptpn7, Ptpn9, Ptpra, Ptprc, Ptprj, Ptprm, Ptpro, Ptprs, Ptrh2, Ptrhd1, Pts, Pttg1, Pttg1ip, Ptx3, Pum1, Pum2, Pum3, Pura, Pus1, Pus10, Pus7l
